# ciliated neuron(WBbt:0006816)

Organism: Caenorhabditis elegans
Source: WormEnrichr library Anatomic Associations WormBase 2018
Set type: genes associated with an anatomical structure

Genes (727):
aak-2, aakg-4, acc-2, ace-1, ace-2, ace-3, ace-4, add-1, adt-1, age-1, agr-1, aha-1, aho-3, amx-1, ani-1, apl-1, aqp-5, aqp-6, ari-1.1, arl-13, arl-6, arr-1, arrd-17, arrd-4, asic-1,
asic-2, asna-1, ast-1, atat-2, atg-18, avr-14, bas-1, bbs-1, bbs-2, bbs-5, bbs-8, bicd-1, blmp-1, bra-1, C33A12.4, C39D10.5, cah-1, cah-2, calf-1, cam-1, cank-26, casy-1, cat-1, cat-2, cat-4,
ccdc-149, ccep-290, ccpp-1, cdkl-1, ceh-10, ceh-12, ceh-13, ceh-14, ceh-19, ceh-20, ceh-32, ceh-36, ceh-37, ceh-38, ceh-40, ceh-60, cfap-36, cfi-1, cha-1, che-1, che-11, che-12, che-13, che-2, che-3,
che-6, che-7, cho-1, cil-7, clc-6, cle-1, clhm-1, cng-1, cng-2, cng-3, cnx-1, coel-1, cog-1, coq-8, cor-1, crh-1, csb-1, csk-1, cst-1, cst-2, cup-5, dac-1, daf-1, daf-11, daf-19,
daf-2, daf-22, daf-25, daf-28, daf-37, daf-38, daf-41, daf-7, daf-8, daf-9, dat-1, dbl-1, dcar-1, deg-1, deg-3, degt-1, del-2, del-3, del-4, des-2, dgk-3, dgtr-1, dhc-3, die-1, djr-1.2,
dkf-1, dkf-2, dlc-1, dlc-2, dli-1, dma-1, dmd-3, dmd-9, dmsr-1, dop-2, dop-3, dop-4, dop-5, dop-6, dpy-14, dsc-1, dyci-1, dyf-1, dyf-11, dyf-13, dyf-18, dyf-19, dyf-2, dyf-3, dyf-5,
dyf-6, dyla-1, dylt-1, dylt-2, dylt-3, dyrb-1, eat-20, eat-4, efhc-1, efn-2, EGAP5.1, egl-13, egl-19, egl-2, egl-3, egl-30, egl-36, egl-4, egl-43, egl-44, egl-46, elo-5, elo-6, elp-1, elpc-1,
elpc-3, elt-2, eol-1, eri-6, eri-7, ets-5, exp-1, F08G12.1, F10E9.1, F41E7.9, F47G4.5, F49H12.4, F55A4.3, F59G1.4, famh-161, fax-1, fkh-2, fkh-8, flp-10, flp-11, flp-12, flp-13, flp-15, flp-17, flp-19,
flp-20, flp-21, flp-22, flp-25, flp-3, flp-4, flp-5, flp-6, flp-7, flp-8, fmi-1, fozi-1, frh-1, frpr-18, fut-1, gasr-8, gcs-1, gcy-1, gcy-12, gcy-14, gcy-15, gcy-17, gcy-18, gcy-19, gcy-2,
gcy-20, gcy-21, gcy-22, gcy-23, gcy-25, gcy-27, gcy-29, gcy-3, gcy-31, gcy-32, gcy-33, gcy-4, gcy-5, gcy-6, gcy-7, gcy-8, gcy-9, glb-5, glna-3, glp-1, goa-1, gon-1, gpa-1, gpa-10, gpa-11,
gpa-13, gpa-14, gpa-15, gpa-16, gpa-2, gpa-3, gpa-4, gpa-5, gpa-6, gpa-8, gpa-9, gpc-1, grd-8, grk-2, grld-1, gtr-1, H03A11.2, hasp-1, hda-3, hda-4, hecw-1, hen-1, hlh-10, hlh-13, hlh-14,
hlh-2, hlh-25, hlh-29, hmg-6, hpl-2, hpo-30, hyls-1, ida-1, idpp-1, ifa-1, ifb-1, ift-139, ift-20, ift-43, ift-81, ifta-1, ifta-2, igcm-1, ins-1, ins-11, ins-17, ins-18, ins-2, ins-21, ins-22,
ins-23, ins-26, ins-3, ins-32, ins-35, ins-4, ins-5, ins-6, ins-7, ins-8, ins-9, inx-12, inx-13, inx-18, inx-19, inx-3, inx-7, jbts-14, K04F10.2, K07C11.10, K12H6.12, kal-1, kap-1, kin-29, klp-11,
klp-20, klp-6, kpc-1, kqt-3, kvs-1, lag-2, let-60, let-756, lgc-53, lgc-55, lim-4, lim-6, lin-11, lin-14, lin-17, lin-32, lin-4, lin-48, lis-1, lite-1, lpr-6, lst-1, lsy-2, lsy-27, lsy-6,
lys-1, mab-21, mab-3, mab-7, madd-4, maph-9, mapk-15, mec-10, mec-19, mec-3, mec-6, mec-7, mef-2, mei-1, memo-1, mgl-3, mig-13, mir-124, mir-1821, mir-273, mir-34, mir-71, mir-791, mir-793, mks-1,
mks-3, mks-5, mks-6, mksr-1, mksr-2, mls-2, mnm-2, mod-5, mom-4, mps-1, mps-2, mps-3, msi-1, mtm-9, mua-3, mut-7, mxl-3, myrf-1, nas-13, nas-3, ncam-1, nck-1, ncr-1, ncs-1, ncx-3,
ncx-4, ncx-5, ncx-6, ncx-7, nekl-1, nhr-178, nhr-194, nhr-219, nhr-22, nhr-253, nhr-258, nhr-271, nhr-36, nhr-38, nhr-4, nhr-44, nhr-50, nhr-57, nhr-67, nhr-69, nhr-79, nhr-83, nid-1, nlp-1, nlp-10,
nlp-11, nlp-14, nlp-15, nlp-18, nlp-21, nlp-24, nlp-27, nlp-3, nlp-5, nlp-57, nlp-6, nlp-60, nlp-69, nlp-7, nlp-8, nlp-9, nphp-1, nphp-2, nphp-4, npr-1, npr-15, npr-17, npr-18, npr-2, npr-22,
npr-4, npr-5, nrde-3, nssp-59, nssp-62, nssp-63, nssp-76, nsy-1, nsy-4, nsy-7, ntc-1, ntr-1, ntr-2, nubp-1, nud-1, oac-59, ocr-1, ocr-2, ocr-4, octr-1, odr-1, odr-10, odr-3, odr-4, odr-7,
odr-8, oig-8, olrn-1, ops-1, osg-1, osm-1, osm-10, osm-12, osm-3, osm-5, osm-6, osm-9, osta-1, paqr-1, paqr-2, pax-3, pcrg-1, pde-1, pde-2, pde-5, pdf-1, pdf-2, pdfr-1, pdl-1, pef-1,
peli-1, pes-1, pgp-13, pgp-2, pgp-6, pig-1, pitp-1, pkc-1, pkc-2, plc-1, pmk-3, pnc-1, poml-1, ptb-1, ptc-3, qdpr-1, qui-1, R102.2, rab-28, rbg-3, ref-2, rgs-3, rhgf-1, ric-4, ric-8,
riok-1, rpi-1, sax-3, sbp-1, selt-1.1, selt-1.2, ser-1, ser-2, ser-3, ser-5, ser-6, set-4, sgk-1, shl-1, shn-1, sid-3, sin-3, skn-1, slc-5A12, slo-1, slo-2, sma-6, smp-2, snai-1, snet-1,
snf-3, snf-5, sng-1, sod-5, sox-2, sox-3, spin-3, sptf-1, sra-13, sra-17, sra-39, sra-6, sra-9, srab-1, srab-12, srab-14, srab-16, srab-20, srab-24, srab-4, srab-9, srb-6, srbc-64, srbc-66, src-1,
srd-1, srd-16, srd-17, srd-23, srd-33, sre-1, sre-4, srg-30, srg-36, srg-37, srg-41, srg-47, srh-10, srh-132, srh-139, srh-142, srh-18, srh-220, srh-234, srh-25, srh-281, srh-68, srh-74, sri-14, sri-51,
srp-2, srsx-3, srsx-37, srt-26, srt-28, srt-29, srt-45, srt-47, srtx-1, sru-38, sru-4, srv-11, srw-103, srx-43, srx-44, srx-47, srx-76, srz-1, srz-6, ssu-1, stam-1, str-1, str-163, str-199, str-2,
str-220, str-3, str-44, sulp-2, svh-1, syd-9, syg-1, tag-10, tax-2, tax-6, tba-5, tba-6, tba-9, tbb-4, tbx-2, tcl-2, tiam-1, tmc-1, tmem-107, tmem-138, tmem-17, tmem-218, tmem-231, toe-2, tol-1,
top-1, tph-1, trak-1, trp-1, trp-2, trpa-1, trpa-2, trx-1, trx-2, tsp-17, ttbk-3, ttbk-4, ttbk-5, ttbk-6, ttbk-7, ttx-1, ttx-3, ttx-7, tub-1, twk-46, tyra-2, tyra-3, uggt-1, ugt-50, ugt-56,
uig-1, unc-103, unc-104, unc-115, unc-17, unc-2, unc-3, unc-30, unc-32, unc-36, unc-37, unc-39, unc-42, unc-43, unc-47, unc-5, unc-53, unc-62, unc-7, unc-73, unc-8, unc-9, vab-1, vab-15, vab-3,
vdac-1, vem-1, ver-2, vms-1, vps-35, vrk-1, wrk-1, xbx-1, xbx-3, xbx-4, xbx-5, xbx-6, xbx-9, Y11D7A.8, Y53G8AM.4, Y55D5A.1, yap-1, zig-1, zig-2, zig-3, zig-4, zig-5, ZK632.4, ZK856.14, ztf-3,
ztf-6, zyg-8
